Organism: Drosophila melanogaster
Source: Gene Ontology annotations
Aspect: molecular function
Evidence codes: IBA biological aspect of ancestor; IDA direct assay

Genes annotated directly (1):
- angel (angel): enables, IDA PMID:36180430; IBA

GO term: RNA 2',3'-cyclic phosphatase activity
Catalysis of the reaction: a 3'-end 2',3'-cyclophospho-ribonucleotide-RNA + 2 H2O = a 3'-end ribonucleotide-RNA + phosphate + H+.
Identifier: GO:0160272
Parent terms: is a phosphatase activity; is a catalytic activity, acting on RNA
